Gene set: PMC8987207-DataSheet 1.xls-Immgen Fig 1F-DN2 DN3A DOWN
Species: Homo sapiens
Database: Enrichr library Rummagene signatures
Study: PMC8987207
Set type: gene sets mined from supplementary tables of open-access papers
Resource: https://rummagene.com/

Labelled down (257):
VIM, SLBP, NT5C, PRR13, SMC2, ALDH1B1, SPRED1, TRIP13, DUT, PLSCR1, KLHDC2, CBX5, SMC3, MEF2C, GLIPR1, ADD3, PLK4, MAGOH, CCNF, TUBB4B, CEP55, F2R, LYL1, POLE2, ITGA9,
KIF23, E2F8, CD44, WEE1, COX5A, CDC25C, MPO, MCM10, NFE2, ZFP36, CENPE, SPAG5, CD81, HSD17B12, DEPTOR, CCNB2, EHD4, PLAC8, DEK, MTCH2, RPS27L, FIGNL1, DEPDC1, PGRMC1, NASP,
DHFR2, SMC5, EME1, PPP4R2, TRIM13, CALCRL, RPA1, CCNB1, CPA3, MAD2L1, DAPP1, CD5, RBBP8, LRR1, CDCA5, RRM2, FABP5, BLM, AZIN1, IFITM3, USP1, RFC2, PRIM1, SERPINF1, SLF1,
NCAPG2, HSP90AA4P, IER2, TPM4, ERH, PI4K2B, NEK2, YAF2, HMGB3, RNF141, MELK, RAD50, MYBL2, SHCBP1, NR4A1, PSMD1, CDT1, MCM5, PTPN12, RGS2, GZMB, FLNA, OGFRL1, MCM3, SOCS2,
IRF5, IFITM1, TRIM16, MUC13, SMC6, IER3, PHACTR2, NCAPH, NKG7, DTL, UCHL5, CKAP5, PRC1, CREG1, RFWD3, SCIN, MTX2, TRIM16L, MYO5A, PBK, SYCE2, KPNA3, CD52, S100A10, DUSP6,
TIPIN, KIT, RAD51AP1, HHEX, RFC1, NR4A2, AMD1, HSPD1, IDE, CORO2A, AURKB, ANXA1, POLD3, ALOX5AP, TACC3, CHEK1, RAB31, TTK, PTPRE, MACF1, SWAP70, BRCA2, KIF18A, LACTB, CCNA2,
PIP5K1B, ITGB7, USP14, FABP5P3, CD48, CCNE2, CLEC4E, TPX2, IPO7, POLA1, IGFBP4, BCAP29, B3GNT5, FANCA, HSP90AA1, OXCT1, ATP1B3, TYROBP, CST7, PLCG2, EIF2S2, DAP, BRCA1, TSPAN32, CD93,
RFC4, CASP1, KIF11, KRAS, TMSB10, UMPS, RPL14, LMNB1, XPO1, DUSP2, CENPH, GNG12, PYGL, BIRC5, NRARP, RASGRP2, DUSP1, RGS18, GGTA1, CKS1B, CYFIP1, HINT1, HK2, PLEK, PIM1,
LITAF, SLC22A3, ERCC6L, NUSAP1, HMMR, SNX9, EXO1, ASAH1, ANTXR2, CAB39L, SRSF3, PLA2G4A, ECT2, STMN1, JUN, GNPNAT1, GPX1, CUL2, RAD54L, ASPM, CDC6, WDHD1, DBF4, KIF20A, RAD51,
ITGAX, SMS, PTP4A1, CYCS, CPD, KIF2C, HELLS, CENPK, ITGA2B, KIF22, IFITM2, SLC43A3, MYCN, RRM1, MCM4, GZMH, NAPSA, ZWILCH, BUB1, ANLN, ADGRG3, LCP1, KIF5B, PCNA, GALNT1,
TIMELESS, DHFR, USP33, FUT8, SUPT16H, SAMHD1, LIG1
